# bay

Organism: Homo sapiens
Source: Harmonizome dataset GeneRIF Biological Term Annotations
Set type: biological term
Association: gene-biological term associations from literature-supported statements describing functions of genes
Measurement: association by literature curation

Genes (7):
CA9, CACNA1C, CFLAR, CXCL5, HMOX1, MCL1, PPARG
